Cluster4, Embryonic stem cells
Homo sapiens, singleCellBase

Subtypes: C3
Papers: Cerebral organoids at the air_liquid interface generate diverse nerve tracts with functional output
Tissue: Embryonic stem cells

Markers, PMID 30886407 (7):
CNTP2, CUX2, FAM107A, FOXP2, GFAP, SLC17A6, SYT4
